Organism: Homo sapiens
Source: KEA3, GTEx.coexp library
Content: genes co-expressed with the kinase across GTEx samples

Co-expressed genes (300):
ABCE1, ACBD3, ADAMTS6, ADAT3, ADM2, AEN, AJUBA, ALG1, ALG2, ALG3, ALKBH2, ANKRD11, APEX2, APTX, ARHGDIA, ASCC3, ASL, ASNS, ATF5, ATG101, ATR, B3GALT6, BCL2L2-PABPN1, BLOC1S4, BRIX1,
BYSL, C14orf119, C6orf120, C8orf76, CARS1, CCL7, CDK4, CEBPG, CHAMP1, CHRNA9, CIAO1, CITED2, CKAP4, CMKLR2, CMTR2, CNIH1, COA4, COA7, COMMD5, CRCP, DCAF13, DCTD, DDX21, DDX49, DHX33,
DKC1, DNAJB11, DNAJC14, DOLK, DPAGT1, EDEM1, EIF2S2, EIF4A1, EIF4EBP1, EIF5A, ELAC1, ELOA, EMC1, ENTPD7, ENTR1, ERLIN1, ETV4, EVA1A, FAF2, FAM174C, FAM86C1P, FAM86C2P, FAM86EP, FANCF, FBXO22,
FOSL1, FRMD6, GAR1, GARS1, GART, GATC, GCC1, GDF15, GEMIN6, GGACT, GGCX, GLB1, GNL3, GNPNAT1, GOLGA5, GRWD1, GTPBP2, HEATR1, HM13, HS3ST3B1, HSD3B7, HSP90B2P, HSPA9, IARS1, IGF2BP2,
IGF2R, IL1RAPL2, IMP3, INHBE, IRAK1, ITPRIPL2, KNOP1, LINC00449, LINC00452, LINC01031, LINC01117, LINC01204, LINC01465, LINC01861, LINC01909, LINC01960, LINC02015, LINC02104, LINC02383, LINC02902, LINC02915, LMAN1, LMAN2, LNCTAM34A, LRRC59,
LRRC8E, LSG1, LTBR, LUADT1, MAK16, MARCHF4, MARS1, MDM2, MED1, MED8, METTL1, METTL13, METTL18, METTL2A, MGAT2, MIA2, MINPP1, MME, MOCOS, MPDU1, MRPS12, MRPS2, MRTO4, MYDGF, MYO1B,
NAGS, NANP, NCLN, NHLRC1, NIFK, NIP7, NIPA2, NLGN4Y-AS1, NME1, NOL10, NOP2, OSTC, P4HB, PCAT2, PDCD11, PDE12, PDF, PES1, PLAC1, PLOD3, PLPP6, PMM2, POLR1B, POLR1C, POLR1G,
PPAN, PPIB, PRIM2, PRMT6, PROSER2, PRPF4, PSAT1, PSMD5, PSME3, PTRH2, PUM3, PUS1, PUS10, PUS3, PUSL1, PVR, QNG1, QTRT2, RCN1, RER1, RFT1, RHBDD1, RIC8A, RND3, RPF2,
RPL13AP20, RPL7L1, RPLP0P2, RPP40, RRP1, RRP36, RRS1, RSPRY1, SARS1, SEC61A1, SEPHS2, SESN2, SH2D4A, SHC1, SHMT2, SHQ1, SIGMAR1, SIKE1, SLC1A5, SLC30A1, SLC31A1, SLC35A2, SLC35B2, SLC35C1, SLC35E1,
SLC35F6, SLC38A12, SLC39A9, SLC3A2, SLC43A3, SLC52A2, SLC7A1, SLC7A11, SMG8, SMIM15, SNAI2, SNAPC1, SRGAP1, SRP72, SRPRB, SSR1, STC2, STEAP3, SURF4, TAF1A-AS1, TAF1B, TARS1, TCEA1, TIGAR, TIGD2,
TIMM8A, TM9SF4, TMED9, TMEM208, TMEM267, TMEM33, TMX3, TNFRSF10B, TNFRSF10D, TOR1A, TOR1B, TP53RK, TRAM1, TRAM2, TRIAP1, TRMT10A, TTPAL, TWNK, TXNDC12, UCK2, UFSP1, UGGT1, ULBP1, ULBP2, ULBP3,
UMPS, UQCC4, UTP14A, UTP15, UTP25, UTP3, VASN, VPS9D1-AS1, WDR3, WDR36, WDR4, XPOT, XYLB, YARS1, YDJC, YRDC, YTHDF2, YY2, ZBED4, ZFP69B, ZNF281, ZNF408, ZNF697, ZPR1, ZSCAN22

Kinase: TRIB3 (tribbles pseudokinase 3)
